MED12 (mediator complex subunit 12) (part 1 of 7)
Homo sapiens, GTRD 20.06

Method: at least one ChIP-seq meta-cluster of the factor in the promoter, -1000 to +100 bp from the transcription start site

Bound genes (17865):
ANK2, CCDC60, C19orf38, LIPT2-AS1, PASK, AC022613.2, SARS1, ENSG00000233058, BEST1, RNU6-1039P, SCARNA16, TOR1AIP2, ARHGEF17, BTG3, TMEM97, LINC02608, METTL27, RBM4, ENSG00000271918, AL365295.1, SLC11A2, PRP4K, CBLL1-AS1, ENSG00000260233, INPP5J,
SNCAIP-AS2, RNFT1-DT, PHLDA1, ENSG00000272438, TSPAN32, H2BC4, ZNF92, LOC124900246, DNAJC3, ERCC8, LRRC15, LOC124900270, USE1, RNU6-378P, RPL26L1, KRT8, ENSG00000279530, IL1R2, HOXD8, CACUL1, CPAP, GCC1, DCAF5, AL158211.3, MEIS1-AS2,
TWF2, ABAT, DEDD, EPB41L5, EIF4A1P7, LINC02714, ARHGEF37, ENSG00000279692, RAB11B, RBM10, SRSF1, DHX29, ENSG00000240216, RRP8, TRIM29, ENSG00000270780, HSP90AB1, PDE2A-AS1, CEP20, TESK2, DIXDC1, AK9, CDYL2, PPP4R3A, RIOK3,
ARPIN, BRD10, SIRAL1, EMILIN2, PGM2, DGKA, ACAP3, LSM1, AC000403.1, YTHDF2, LOC100419762, UBE2A, AC008115.3, RAD21, REX1BD, CBX6, RN7SL371P, C6orf52, SASS6, ENSG00000248503, MAP3K2-DT, CCDC134, EMC6, FBXO36, ENSG00000255339,
MROH3P, ZKSCAN5, GLYR1P1, FMNL2, LIMK2, POLE, UBQLN1-AS1, SLC35A5, TMEM141, SYPL2, TRIM4, ALDH1L1-AS2, AC100788.1, IDI1, PPP1R11, AK2, ENSG00000272916, AC233992.1, SAXO4, H2AC21, RPL27A, VPS13A, TTLL9, LINC01671, KCNIP2-AS1,
ENSG00000272645, ZNF32, DCBLD2, RAET1E, SEC61G, LINC01144, LMF1, CDIPTOSP, STK32B, RIMOC1, STX12, AC021594.2, ENSG00000256028, PRPF39, LRRC8A, AC242426.2, ENSG00000255541, CLDN4, ENSG00000261202, RBM3, TTLL5, KBTBD12, MRPL21, ITM2B, ENSG00000250654,
ZNF300P1, FBXW7, ENSG00000223508, KRT18P55, BBS12, RPS20, RPAP1, SPATS2L, CCDC77, TRBV14, UBA6-DT, LOC124905134, ENSG00000267740, NXN, ZNF785, KRTAP12-2, BASP1-AS1, AC104506.1, AC105345.1, KIF1B, EEF1AKMT3, MIR3197, AMMECR1L, KANSL1L, LAMP2,
ENSG00000273750, ENSG00000271163, WDR74, PDE4DIP, NKTR, EVL, MTND4LP10, TOMM70, ACTN4, SQLE-DT, CCHCR1, AMACR, CATSPER4, SH3PXD2A, DHX34, AL590133.1, AL160291.1, RTN4RL1, SLC26A9, ZNF185, AL355001.2, ZMYM5, ENSG00000232096, MTHFSD, IER5L,
PMEPA1, CBX4, ANKMY1, AC069148.1, PMVK, CNNM4, C1orf141, ERP27, VCPIP1, LRRC46, TRDV1, ENSG00000271991, DNAH7, AP002478.2, MIR3199-2, SMG1P1, MIR638, ACAD9, PPIL2, RAD1, RNVU1-21, EWSR1, MADD, CFAP91, MAPRE3,
GADD45G, PACSIN3, CELF1, SPART, AC107463.1, MOB3B, CLNS1A, ROMO1, SPINK4, MT-TL1, DOCK7-DT, LINC01133, RHEB, ENSG00000252409, NDUFA7, ARHGDIB, ACE, CASP8, NCKAP5L, RAE1, ECE1-AS1, PELP1, AC108681.1, LINC02104, TOR1AIP1,
AC078814.1, AC067750.1, CPSF1, ATP5PF, DENND1A, ZNF780A, MYL5, DISP2, ENSG00000253227, SIKE1, TIPE2, TMA16, TSNAX-DT, ALG8, ZNF37BP, CARF, BNC2-AS1, SLC16A4, MED1, LOC105371062, CNN3, ENSG00000278958, MED13, TMEM231, RNF17,
RPS19BP1, GUSBP5, ELP3, PDXDC2P-NPIPB14P, ELOF1, CAV1, CARM1, TRPS1, ENSG00000249838, ENSG00000281523, ENSG00000218180, RREB1, LOC105376292, KDM5C, OAZ3, AL122023.1, LIMCH1, CHKB-DT, CELSR2, CNIH3, JMY, CAPN12, PSMD11, MRM1, AL118522.1,
ENSG00000269547, CABLES2, AL450469.1, SEPTIN1, AL121790.2, BNIP2, AC007663.3, CAP2, FZD9, LBH, BTBD7, TMEM208, BBS5, YTHDF1, MROH6, GLI3, HYKK, RNA5SP277, LTAP1, ENSG00000259275, AC116036.2, GPANK1, EOGT, STX1A, FTCD,
PHOSPHO2, ENSG00000253711, SEPTIN7-DT, SREBF1, IPPK, LOC124901051, EEF1E1, AFMID, C16orf95-DT, RPAP2, HABP4, NSD1, PDXP, RBM33, ECI2-DT, HSPD1, GABBR1, SRA1, ERG, SNX2, ENSG00000259059, MAPK1, ENSG00000180221, AL391335.1, AC114488.3,
ASB16, ENSG00000277830, ENSG00000228350, IL5, RNU7-195P, TBC1D32, AMMECR1, ENSG00000267322, SHLD3, ENSG00000274397, BTBD2, PDK1, RNU2-12P, SCN7A, WDR7, TDP1, THOC2, AL356441.1, ZNF174, RN7SK, RASSF1, FUCA2, ENSG00000242136, ADAM12, ENSG00000277922,
TEX35, FBXO6, GCDH, AC092117.1, RPL31P18, CHKB, SYNE1-AS1, WDSUB1, LINC02624, ABCD3, AKNAD1, CHI3L1, MTM1, NCEH1, COX16, PLA2R1, USP40, MSRB2, ZW10, SLC39A6, E2F2, CBLL1, MIPEP, RAP2C-AS1, MOB4,
RTP4, LRRC1, INSIG1-DT, IBTK, ZNF501, LYPD6B, ENSG00000269806, TRAF2, RNU6-1336P, ATP6V1H, WDR24, ENSG00000225914, ENSG00000283162, CMC4, SLC25A27, ENSG00000251161, AGPAT5, KIAA0753, KHDRBS1, HMGA1, RFX2, ENSG00000230140, PPIF, SEC22A, SLC4A8,
STARD6, ZC3H11A, ACAP1, TINAG, NRDE2, SAP30BP, MGLL, EIF4EBP1, TEN1-CDK3, SFXN5, ENSG00000228711, UBE3C, C18orf32, MISFA, ENSG00000159216, ENSG00000239332, ENSG00000250644, LINC02048, CARNMT1, SAP18, UQCRB-AS1, DIS3L, PSMG2, AL392089.1, RNVU1-34,
JTB-DT, CPEB3, MORC3, RPLP0P3, ENSG00000232599, TRPT1, PIRAT1, TRIM44, SNRPA1, ENSG00000230084, MED31, ZNF586, TRAPPC6A, STK16, ARID5B, ARMH3, DNAJA3, AUTS2, AL357314.1, LOC105370532, MTF1, AP003354.2, ZNF398, HSD17B6, ENSG00000261717,
LRRC59, MARCHF7, AC022916.1, CCDC3, EXOG, ENSG00000230658, NCF4, PRKAG1, YPEL3, KRT223P, AL139420.2, ENSG00000259753, EIF3J-DT, ENSG00000259685, LINC02987, HSCB, DGCR8, FAM153A, AL034548.1, SRGN, MTA2, PLCB4, PER2, ENSG00000271880, BNC2,
ZNF529, TUBAP4, SLC25A24, AL049569.1, RAB10, FBXO45, VPS37C, DHRS7, FN3KRP, RN7SL326P, TNFRSF10A, CIMAP1C, TATDN1, NRCAM, GOLGA3, EWSAT1, SEPTIN7P11, SDAD1P1, ABRAXAS2, ASNSD1, ENSG00000241143, NFKBIZ, RPL37A-DT, PPIAP27, ACOT13,
KCNC3, AURKA, AC116667.1, ANKRD36, MYH10, ENSG00000267980, TAF4B, ENSG00000261072, CENPI, AC025259.1, HOXA11, STOM, MRPL40, FUT4, TMX1, COX6B1, MIR151A, MAP3K2, RNA5SP469, LINC02723, C22orf46P, MRPS31, AC105384.1, AC016405.2, ENSG00000245768,
SPG21, TMEM229A, RTF1, ENSG00000228903, AL021878.2, LOC124906712, SS18L1, UICLM, CBR3-AS1, C11orf86, DNAJB1, LOXL1-AS1, MIF4GD-DT, SLC35D4, ENSG00000279035, CASTOR1, ZNF230, FABP4, ASH2L, GLG1, NEDD4L, LINC02175, LOC124901355, AC083880.1, ENSG00000282897,
AC009163.7, LOC100652758, ENSG00000230731, MPP4, EIF1AX, ATP5IF1, NDUFS8, SNAPC1, NCAM2, FBXO5, SEC24D, AL133268.3, ZNF572, ORAI3, SYPL1, AC104564.3, ENSG00000267282, GMFG, LCDR, VPS52, CTSA, EEF1D, SPSB4, LOC124903670, DKC1,
GBA1LP, ENSG00000267452, ENSG00000260976, ENSG00000188828, SLC36A3, EML2, TMEM52, NAB1, ISG15, SLC5A4-AS1, WBP2, ENSG00000268784, AC096920.1, AC087623.3, FSTL3, UTRN, SNX4, NHLRC3, SPHK2, ZNF592, PDPR, MTRES1, SNX30-DT, RPL34, LINC00933,
AC073342.2, HOXA3, TNFRSF10A-DT, RPS18, CMTM7, PCDH18, AC087854.1, ECE1, H2BC18, ENSG00000258082, SEPTIN2, SLC35E1, BICRA, RGS1, COA6-AS1, TMEM184B, KBTBD4, SCAF8, WDR87, RELN, ENSG00000280247, TUBB8P8, PSMC5, NUP42, ENSG00000233246,
ENSG00000236352, FAM174B, ENSG00000277602, CXCL8, FGFBP2, BBS10, SMYD4, PARP1, FBXO8, ZNF594-DT, ENSG00000259088, CTSE, TRIM52, IRF2BP1, NRIP2, CNTN6, RAI1, FKBP11, HNRNPUL1, ENSG00000261147, ZNF480, RIPK3, ABCC1, ENSG00000276185, SSBL6P,
ENSG00000272562, AC084398.2, MED8, UBA1, VEZT, SRP54, METAP2, ENSG00000255864, LRBA, MIR4739, MIR27A, SYT14, PUDP, FOXP2, SLC7A6OS, ZDHHC19, ZBTB42, CEP70, ENSG00000263405, MIR210HG, XYLT1, GPX1, REPS1, RHOBTB3, ENSG00000272772,
DNASE2, PKN2, RPL37P19, PTGFRN, TXNDC5, THYN1, SLC50A1, PDE9A, LINC00578, EGFLAM, MIR4715, NSFL1C, ENSG00000227175, MCTS1, LOC285804, AC009145.3, LOC101929106, STX5-DT, ZMAT2, ENPP2, SPPL3, ENSG00000279594, ENSG00000227509, HOXA7, XYLT2,
ZC3H7A, ENSG00000227245, THUMPD3-AS1, LRPAP1, SRSF4, ZNF322, CHKB-CPT1B, SNORD101, LRIF1, FAF1, USP44, ENSG00000267014, ERCC6L2-AS1, PARG, LINC02803, MCM4, ATP5PB, ERC1, CYTH1, TCEAL8, TOMM40L, AF111169.2, KIFAP3, CCDC152, ZNF425,
ACOX1, IFNAR1, ENSG00000112541, MSH3, AL390294.1, MFSD6, ENSG00000266955, STK40, ENSG00000255292, COCH, POFUT3, ENSG00000235079, SPATA13, AL354861.3, ENSG00000233858, LOC646012, CASC2, SCARNA17, GON7, ERICH6, BANP, TTC16, ABCA17P, TRAF6, SUGP1,
PCYT2, HCFC1R1, MROH5, SEMA5B, MICB, AC004160.1, RGS10, NOTCH1, MFAP1, ORC6, ALKBH4, OXSR1, SDCBP2-AS1, TCIM, ERCC4, NOB1, AL662844.4, RBPJ, ENSG00000264630, RUNX1T1, ZFP62, PJVK, AC127459.1, UBE2R2, AC026401.2,
AC254633.1, ENSG00000249669, MIR3913-1, ZWILCH, TAPBP, AC007601.2, PRPS1, ATP6V0D1-DT, RPUSD2, PABIR3, SSR4, YY1, TM4SF1-AS1, NEAT1, ENSG00000267422, CACNA2D3-AS1, ENSG00000225879, SULT1C4, PEAK3, WDR73, LDB2, RNA5SP192, LRRC8C, STKLD1, OTUD1,
ENSG00000271177, COG8, AP005136.3, KCTD21, GLRA1, RPL36P10, PCGF2, SNORD45C, YES1, STK32C, CDK7, TRIT1, KDM1B, AC008738.2, B4GALT7, AC005291.2, PMF1-BGLAP, C1QL4, ENSG00000225473, LINC03107, PIGH, LETM2, ZHX1-C8orf76, UPF3A, ENSG00000230185,
CXADR, TRPV2, SLC2A3, BICD2, ENSG00000278993, UBOX5, SF3A3, CORO1C, FZD10, ATP5MK, BST1, CASP8AP2, TFCP2, PYCARD-AS1, ZNF205, ERG28, AC104623.1, AL162497.1, ZNF691, ZNF497, ID3, ZNF503-AS2, CIITA, ANKRD29, PRPF40A,
EMILIN1, CLCC1, TGM5, FAM217A, RGMB-AS1, ENSG00000245750, CYP27A1, KLHDC1, ENSG00000225511, CCDC90B, NEK2, USF3, MIR1205, TRAPPC10, YIPF6, RBM6, COX11, ZFP82, EVI2B, CCDC125, NBPF1, ENSG00000273062, ENSG00000223595, LINC02862, ENSG00000278009,
SNX14, ARPC4, SLC25A38, MON1A, AC113146.1, SLC61A1, DNAJB9, PHYHD1, ZMYND19, RASSF8-AS1, MAD2L1BP, ABCD4, KLHDC8A, TNFRSF1A, AR, HPN, ASPHD1, CCNT1, GSE1, HMCN1, RNPC3-DT, ENSG00000259205, THAP12, GVQW3, ENSG00000279123,
P4HA3, RNU6ATAC, COBLL1, ENSG00000228175, MARS1, PRORP, BMAL2, FN1, ZNF318, MMP17, HLA-DRB6, ABI2, DNAI1, AC090527.3, CA2, PAGR1, LOC100128059, GIT1, PSMB6, LOC101927687, AC025280.2, MSL1, STON1, MIR3667, GCFC2,
YKT6, DPF2, ENSG00000164053, CD86, AL139124.1, NOP9, MIR3681HG, ZNF252P, PDHX, NMT1, GALNT1, SPEF2, RRP1, TMEM212, EMG1-1, ENSG00000255790, ENSG00000283580, MIR365A, TKFC, INPP1, ENSG00000259296, LINC00698, DENND6A, CCDC110, COL4A6,
AC011509.2, HSPB8-AS1, NUTF2, SH3KBP1, AL359711.2, NEB, SERINC5, AL138966.2, RNU4-41P, NIPA1, KNSTRN, LINC02029, AC090617.2, ENSG00000257097, MPP7, LOC124900339, SETD6, BOD1L1, MYADM, GNL2, SCAI, STOML3, SCUBE2, SOCS6, ENSG00000279767,
VPS33B-DT, ENSG00000256293, ENSG00000238045, SOS1, ENSG00000228450, LMO3, PIGV, GPR146, RAPGEF5, RUFY2, LINC01206, MIR6514, RPS2P20, STXBP5, COL6A2, COQ3, LINC01132, PSMC2, SEMA7A, ENSG00000227925, HTRA2, MYBL1, DEPTOR, LOC124903931, PDGFA-DT,
LINC03008, CFAP36, AL162713.1, AC016831.5, AGO1, SPECC1L, DMPK, ENSG00000206417, ENSG00000227028, STARD13-AS, ENSG00000213962, MYL11, DOK2, SEH1L, ACYP2, STIP1, BTN2A3P, GRHL2-DT, LINC00857, DRC4, BIRC3, UBQLN4, RGS22, ACAD8, C6orf120,
SATB1, SMAD4, MED18, NUDT16-DT, BDH1, OMP, DDX6, PLEKHA3, MAP4K5, DPY19L2P3, NGEF, KRTCAP2, ARHGEF4, LINC02884, PTCH2, INTS6L-AS1, PTHLH, VPS37B, RPL26P5, A2M, MRPL53, ENSG00000231304, MIR4525, ENSG00000255533, TDG,
SEL1L2, PRXL2B, ENSG00000267278, C5AR1, C10orf88B, OSTM1, ENSG00000235159, NLGN1, NINL, RNU6-1013P, NUP153, LOC101928499, TM4SF18, GSTM4, AC115618.1, ABHD18, APBB3, LOC124901449, H2BC11, POLR2L, DKK3, RPUSD4, AC135048.3, ENSG00000271180, ENSG00000272869,
CT69, ENSG00000224367, FBXO3, NCAM1-AS2, LINC01260, TLE2, SDF4, TRAJ34, ENSG00000273137, ATN1, RSPO2, MAP3K5, EIF2S3, BCAS4, PYROXD1, WDR43, ANKRD36B, AGPS-DT, MRPL48, COX4I1, TMEM63A, THAP6, PPARD, ZBTB8A, MIDN,
ZNF506, SMARCC2, BCS1L, LINC00706, UBE2N, EGOT, AC012313.7, RPGRIP1L, DECR1, LOC105376429, IGFLR1, AC026347.1, COMMD4, MEX3B, KLF5, HMGN2, WAPL-DT, AC024619.1, LOC124900193, ARMC1, PRPF6, MIR125B1, DYNC2I1, ENSG00000225979, CHD3,
RN7SL649P, ENSG00000273015, BLTP2, TRNAU1AP, RO60, AP001046.1, SIAH1, DGCR6L, TMEM232, RBX1, ZC3HC1, IQCE, RPP14, RAB40B, KIAA0513, ANO6, LNCATV, CASP9, ZNF561, TBC1D13, CDC42, MRPS18A, LOC124900325, C1QBP, ULBP2,
TCF25, NCOA3, WDR62, CPNE4, ZNF687-AS1, SLC25A39, HMGXB3, ENSG00000223485, CCNL2, CUL1, AHNAK2, SPIN4, INTS6, HOXC13-AS, CRADD, AL596247.1, APOBEC3B, AC073263.2, HAUS6, ENSG00000276923, TBKBP1, DHRS13, COXFA4L2, CTDSP1, LOC124900313,
KCNQ1OT1, LINC02391, ZNF223, GGPS1, SLC25A15, ENSG00000262097, AC016382.1, G3BP1, EPHA1-AS1, EVA1B, GNL3, TRIM47, ROM1, TGFB3, PRMT3, COPS7B, LURAP1L-AS1, PORCN-DT, EPSTI1, VSNL1, RBM48, RILPL1, C11orf98, EGR3, IER5,
ENSG00000264545, HNRNPDL, KCNK3, QTRT2, ARID5A, NXF1, ARPC3, RHOBTB2-AS1, ZNF268, MRPL55, ENSG00000258633, PPFIA1, COX6B2, GDE1, ARMCX1, SEC14L5, RASSF1-AS1, RASGRP3, ENSG00000260455, IKZF4, ZMAT5, SLC2A9, RBBP4, AC140118.1, CNPY3,
APOM, AC007849.1, PPIA, AL445490.1, EYA3, PTPRK, ENSG00000230201, PLEKHG2, PIEZO2, NEK10, SIK2, USP1, ZBTB12, XAF1, ENSG00000267022, TMEM70, LOC105375743, NCK2, USF2, ENSG00000251537, FOXJ2, ASB5, ZNF337-AS1, CYP1A1, FBXL14,
PFDN2, MEX3C, ZNF222, HOMER3, C1D, H4C3, MYL9, MCUB, PTGFR, ENSG00000253520, FERRY3, AC009806.1, ENSG00000273701, LINC02752, SEC23A, VMA22, SNAPC2, SDAD1, SOS2, GNB2, RN7SL385P, FKBP7, TXLNB, CKAP4, RPL29,
ZSWIM7, ZFX-AS1, DDX21, IGHV7-4-1, NUP43, RN7SL408P, LOC100506235, PEX7, CRYAB, WDR86, PIEZO1, ENSG00000227543, SEPTIN11, AC073896.5, MIR135B, HLA-F-AS1, PGPEP1, TAX1BP3, GPR37L1, EBF2, WASHC3, ENSG00000273259, ENSG00000261439, GLIS3, EIF2S1,
FLOT2, AC127522.1, CSTF2T, AC117498.1, TRABD2B, ERLNC1, EMC1-AS1, IL6ST, AL590787.1, FMN1, LAP3, KCTD9, ZNF584, ENSG00000273596, MRPL32, FADS3, SERPINA3, RACK1, TMEM81, ZFAND3, CDK11B, LRRC4, ECI2, CDC27, SLC29A3,
FUCA1, MFAP3, BCO1, MKNK2, TTPA, ENSG00000261606, LRRC27, CHRDL2, AC090739.1, ZNF816, NUP35, FAHD1, CDIP1, KRT10, XRCC5, COQ9, LDAH, GTF3C6, ENSG00000223774, FAM89B, DYNC1H1, AC004803.1, EPHB3, AP001160.3, GSTM1,
BRSK1, PIERCE1, ENSG00000278952, SIRT5, CTSL, LINC01547, XIST, AL357673.2, SNX18, RAD51C, BBS1, MFN1, BKGD, SUPT5H, CFAP68, FKBP3, C1GALT1C1L, SLC10A7, CLSTN1, ABHD11, ZNF295-AS1, CACHD1, ENSG00000248231, TNXB, SCAT8,
TRAJ27, FSTL4, LINC01339, LRRC39, COMMD5, ENSG00000279329, ACOT1, KIF9, KPNA6, ESRRA, SLC67A1, TRAF4, ENSG00000254027, MYO9B, LINC02387, COX7B, ZNF581, TMEM187, RNF152, AL442128.2, ZNF347, SLC22A2, AL161756.1, CSPG4, ENSG00000174680,
MIR93, MDC1, PPARG, MIER3, NDUFV2-AS1, LINC01962, AQP5-AS1, CYP46A1, AC020978.4, GRAMD2B, HOXD3, AP003119.1, NRGN, PIERCE2, PDE2A, RPS20P28, TTC12, AC062015.1, VWF, PRKAB2, GXYLT1, HPD, LYPLAL1, DTNBP1, ITGA7,
TRIM6-TRIM34, DEFB124, CHPF, H2BC5, IL10RA, ENSG00000240524, TUBA1C, TFDP2, AL136361.1, CPNE8, TMEM67, AHSA2P, MARCO, RNU6-1223P, TMEM101, PMPCB, PRPF38B, DUSP6, LENG1, HNRNPA3, NRSN2, LRFN5, MAST1, KRT19P2, AC015871.4,
P2RX7, NGF, SYTL4, TESC, TRIR, AC091493.1, TBC1D8B, BACE2, TAP2, IGSF10, MIR27B, MIF4GD, MACROD1, DNAJC10, AAK1, PJA1, LOC100507053, TMBIM1, VPS13D, CRACD, FAM107B, RNF130, FGF1, CENPQ, CMTM3,
OTUD3, CIBAR1, NPR3, RNF213, PNPLA4, MYRFL, MRPL37, AC020905.1, CMAS, RNF114, MSANTD3, KIAA0586, LINC02985, CYFIP2, PTDSS1, UBE2Q1, MTRFR, HIC1, AC025754.1, PRLHR, ENSG00000244300, ANKRD9, RSBN1L, STK17A, CEP131,
CCNG2, ANO2, ENSG00000271949, H2AC14, ITM2C, RNU6-1177P, SERBP1, B3GALT5, ENSG00000257802, ANKRD11-AS2, ENSG00000234076, SMG5, SNAP25, LRRC3, AC034238.3, AIMP1, TNFAIP3, ENSG00000257113, AC024909.1, CEP126, ENSG00000259746, EPDR1, ENSG00000260475, ENSG00000249623, RNU6-223P,
ANKRD53, ENSG00000213137, C4orf33, LINC00615, FGF13, EXOSC4, AC092807.2, C3orf49, ATF6B, CASQ2, ENSG00000224505, PCDH10-DT, HAUS5-DT, SFXN1, SGCD, ENSG00000239828, RABL3, TMEM209, KIF23-AS1, SLC25A37, ADAMTSL1, ENSG00000270976, GOLT1A, SRPX, DNAJB5,
TAFAZZIN, ENSG00000266988, USP32, NUDT6, COLEC10, MRPS30-DT, ENSG00000270876, NOL9, SEC16A, CKMT2-AS1, CA1, EP400, ZYX, ABCA5, NDC1, BTN2A1, EID2B, AC017002.1, AC005225.2, ENSG00000203414, PKMYT1, SIL1, KDM5A, RNVU1-26, TYMP,
ADGRA2, ENSG00000244513, ENSG00000259687, SLC25A4, PXYLP1, GSTO1, FAM219B, ZC3H18, MTCH2P2, C1QTNF6, ENSG00000274225, PPP1R2, HOXD9, LOC124904613, ZNF804A, RNF115, RIDA, POLR2C, AC026803.1, ENSG00000233117, ENSG00000269961, ENSG00000266256, NXPE1, ZNF547, AKR1B1,
RNU6-1073P, AHSA1, ZNF774, XPNPEP2, AC131934.1, ZNF100, YWHAH, CARMIL1, AC007389.5, AP3M2, TMEM203, PCCA, AL359551.1, NRP1, BATF, CANX, RAB28, RAB5C, LRRC40, C19orf73, NOP53, AL157813.1, AL162726.1, SNX15, EXO1,
AL513122.2, YJU2B, B3GALNT2, AL133481.1, RN7SL305P, WDR72, SNPH, ATP1B3, LINC01816, INMT-MINDY4, AC097372.1, KIAA0319, ZFAND3-DT, SLC19A2, RPS6KA1, ELAPOR1, AC003102.1, ATP13A4, NBPF12, RNF123, SMPD4BP, ENSG00000271119, SESN1, C2CD4B, SOCS4,
ENSG00000229345, ADAR, HSPE1, GCLC, CDT1, ALDH2, MIMS1, APOBEC3C, STUM, ENSG00000266208, BICDL2, ENSG00000244382, STX16, WASL-DT, JPH4, ZNF818P, ENSG00000241134, ENSG00000279430, ENSG00000268133, AC000035.1, SYT16, ENSG00000278928, RRS1, LOC124900533, TMEM11-DT,
NCBP1, NTPCR, TIMCC, CD72, TTPAL, TDO2, WHSC1L2P, DLX5, WDR59, PHF20L1, XPO4, SNORA10B, CWF19L1, GNB5, BAIAP2-DT, DUSP3, ZNF578, ENSG00000232065, ENSG00000226200, ENSG00000236580, MCM2, LINC00339, CSNK1D, SVIL, SAR1A,
ERF, ENSG00000223393, SYT9-AS1, AC112236.2, TRAV5, MRPS21, LINC02875, AL132796.2, DENND6B, SDE2, EXOSC8P1, AGA, APC, PFN4, MICU1, SLMAP, ZNF710-AS1, RN7SL521P, ZNF98, ST13, TRIM35, GRM8, LINC03033, HDAC9, FHAD1,
PLOD3, RIN3, NUP133, KCTD1, OS9, NCOA6, RAD18, ALKBH8, RGMB, AP000355.1, TCEA1, FAM32A, YWHAE, ENSG00000253549, LOC102723690, CEP89, TBC1D22A, EPN1, COX7A2, PCBP1-AS1, MFAP2, LINC02458, AKIRIN2, NUS1, PPARGC1A,
GLI4, USP9X, DCAF13, LINC01409, NMNAT3, DNAJC25, MAGT1, AP000915.2, AC022509.3, DPY19L2P1, LCORL, CRCP, KRR1, LOC101929494, SMARCD1, YIPF3, MIR320A, MOXD1, CTR9, CTSB, LEO1, CDC45, MRPL41, RNU6-884P, LOC100533787,
WBP1, SUCLG1, RAPGEF6, ZNF431, RPS16P6, FAM174A, ENSG00000279346, ENG, DPY19L2, CLTA, ABCD2, ENSG00000259241, IRF5P1, RANBP6, SMAD3-AS1, LOC124906380, ENSG00000278217, RAB11A, ALG10, TRD-AS1, ENSG00000145391, ENSG00000283338, EFCAB6, FEM1A, BCKDHA,
FAM110C, AC127002.2, FBXL2, ENSG00000251015, ID1, ENSG00000196951, MT-RNR1, EFEMP2, NR1D2, LINC00624, AC110285.5, FAM20A, THOC6, TLL2, VAMP3, RNU7-137P, CDKAL1, PLS3-AS1, AC072062.1, HORMAD1, ATP2B2, AL157904.1, ATXN7, PRICKLE2, H2AC4,
ENSG00000256098, VLDLR-AS1, PPP1R15A, DLEU2, ENSG00000279407, ENSG00000273340, IGHV4-28, IRAG1, PSCA, SLTM, RNA5SP158, ANAPC5, AXDND1, PIK3CG, AL161937.1, STAG1, STX17, LRSAM1, SCP2, AC133550.3, AP001330.4, NDUFA9, RNA5SP218, EXD1, ZCCHC14,
NCK1, TERF2, CFAP95, FAM3C, HOMER2, ATAD2, ENSG00000243939, TMEM184A, TMEM182, RNVU1-2, LOC101928893, CPEB1, LINC00703, MIB1, CLCN6, POP1, IFT140, TCEAL7, ZBTB40, BAZ2A, ENSG00000258230, ENSG00000223797, ODF2L, PFKFB3-AS1, AC006449.2,
ZNF8, CSNK2B, LOC100533708, FLRT3, AKT1S1, ENSG00000227799, COL1A2, ENSG00000267318, GAP43, TBC1D2B, AL009181.1, ENSG00000235058, ENSG00000267765, UCP2, UCHL5, CXorf38, GDF7, BNIP1, LOC105371279, FRG1, EEF1AKMT1, AL360270.3, LINC01016, EPHB2, ENSG00000250602,
TLK2, BTBD9, TMEM120A, KDM3B, UACA, TAPBPL, DCAF8-DT, RNU6ATAC32P, RAD17, TRIM59, CCNI2, MBLAC2, SELENBP1, MYBPC1, SNRPD2, TMEM91, ST3GAL2, ZNF557, SLC9A1, GOLGB1, SNORA73A, BCL7B, ASXL1, NEXN-AS1, CASS4,
ENSG00000279599, ARRDC3, COIL, ATP6AP1, CCNI, STK38L, PAK1, OR4F13P, MIR3188, TIRAP-AS1, SLC51A, DNAJC21, AC013394.1, PPP1R3D, AC135279.4, CLK2, ENSG00000259943, FAM221B, ENSG00000237662, SLC2A11, AC012564.1, LINC02643, MT-CO3, WWOX-AS1, KDM3A,
CD46, TM7SF2, CCDC136, ENSG00000259319, ENSG00000230310, VCL, FAM86KP, ENSG00000253454, TMEM175, AP2M1, ENSG00000182257, ZNF417, CLDN14-AS1, KHDC4, EPS15L1, ZNF155, RPL7, RFX3, AL136141.1, ENSG00000249744, AC018635.2, ENSG00000159239, DNAJC24, GINS1, ENOPH1,
TOLLIP, ATPAF1, MIR100HG, ATP2C1, MYH9-DT, SLC2A4, FBXO32, PDE6D, NDUFV1, LOC101929473, METTL2A, RNF166, CDK9, ZNF106, ENSG00000273812, RBM34, ELAC1, LINC01011, ATP5MC2, YAE1-DT, MAP2K2, S100A11, DSCAM, INTS6-AS1, ENSG00000255326,
ATP1B1, DAGLA, KCTD20, HCG27, ENSG00000259397, GAREM2, RALGDS, ENSG00000251550, BAG3, MRPL13, ENSG00000235371, BHMT, SH2D2A, BIN1, C6orf47, PDAP1, PDGFA, GPD1, TMEM179B, MROH8, SNTB2, ENSG00000255517, RGS12, RNU6-163P, AC015849.2,
RNY1P10, UBAP1L, ENSG00000279069, TMEM263-DT, MISP3, CD8A, ANKRD11, SHISA2, TMEM14C, HAUS5, ENSG00000216360, ENSG00000234350, RPPH1, RASA2, RELB, GRK4, FASTKD3, TGOLN2, ZNF99, LIG3, USPL1, LCAT, RRM2P2, ZNF473, LINC02980,
ENSG00000254635, ZBED5, VEZF1, TRA2A, RBM15B, SLC35A1, SNX31, PIK3IP1, CLASRP, ENSG00000259053, RPL37, AC134312.4, BTN3A1, AL139099.2, LOC101926907, RAD54B, CETN3, CCR2, EGFR, MTNAP1, SLC30A2, TIMM44, ANXA3, YBX1P7, LYPD3,
ZKSCAN2, ENSG00000279114, AC136475.5, FBXW4P1, ZNF502, DHX38, GPHRA, LOXL3, AL691403.2, ETAA1, RRP7A, PDCD2, LOC124906343, ENSG00000229982, ENSG00000228144, SLC25A35, ARSG, HABP2, RPL22L1, TRAJ25, SPTBN4, PRR5, SEC11A, ENSG00000262879, TAF2,
SNORD58A, DOK7, RHCE, IL1R1, LUC7L2, SLC25A29, ATP6V1C1, MTA1-DT, NAT9, POLR2J2, DEMA1, AC019131.1, HACL1, ZNF135, TSC22D4, SLC12A6, ENSG00000256817, AC079760.1, LSM6, DIS3L2, VTRNA1-1, AL359397.1, LOC110467521, SEPTIN7P13, CBARP,
ZDHHC3, TFPI2, AL160408.2, RBM23, ENSG00000255568, ABCC3, PIP5K1A, CFAP20DC, NUBP2, CDH23, LOC101927018, EPOR, ZNF573, PTGES, FAM180A, LOC101929718, SPMAP2L, YIF1B, CCN5, INAFM1, ENSG00000267526, RPL12P23, ZNF143, GRAMD1B, SH3GL3,
CFAP52, CPNE1, AC104662.2, ENSG00000253330, SULF1, ENSG00000176700, LRRIQ3, NEDD4, ENSG00000250634, SLBP, TAF1, LRRC4C, ELL3, SVIL-AS1, L3MBTL4-AS1, ENSG00000230482, GVINP1, APLP2, LONRF3, ENSG00000232117, TBC1D3P1, VPS45, AC007950.2, METTL6, LMCD1,
ENSG00000236094, ENSG00000234967, FOXN3-AS1, AL132711.1, RNASET2, KRT10-AS1, TOX4, PLOD2, PRR5L, SNU13, LINC01449, RN7SL736P, TMEM14B, NUP85, FADS2, AC091887.1, ENSG00000237373, ZNF274, ENSG00000272894, MIR762HG, STK3, DENND3, KRT36, CCN1, ZNF541,
LOC105372165, H3C7, ENSG00000244619, INSYN2A, RNU6-1276P, TRBV27, ELMOD2, LRTM1, SLC52A2, RIC1, TIAM1-AS1, RARS2, DYM, AC092171.4, GALNS, LOC124904686, HHAT, TPI1, MIR4743, LINC02078, ENSG00000124224, DIRC3, AL353708.1, CDH2, TNS1-AS1,
ACSF2, SYNJ2BP, ENSG00000196096, CYB561D2, UBALD1, RAB31, COQ4, ZNF789, RNA5SP340, PI16, ENSG00000279283, ENSG00000249572, PPP2R5B, PRIM1, PHPT1, HERPUD2, H4C12, GABPB1, LIPT1, SLC1A4, ZNF850-DT, PHYHIPL, ADAMTS9-AS2, ARIH2, ENSG00000255730,
FBXO15, APEX2, GH1, R3HCC1L, STARD4, ENSG00000242390, EIF3F, AC245052.1, DCAF4, SMG7, DRAM1, ENO2, TAF9, SCFD2, JPX, DNAJC7, PTGR2, LPCAT3, LYPLA1, LLPH, ENSG00000269307, AC013733.1, ACKR1, TICRR, TMEM222,
CAND1, UHMK1, SNX16, RCOR2, FAM149DP, C19orf48P, INCA1, IL23A, PBX3, AP1S1, SEM1, FMO5, SELENOP, ARHGEF9, TAOK3, DBNDD1, TCF4-AS1, MRPL12, ENSG00000270761, KCTD3, LOC124906347, AZIN2, ENSG00000270576, SNORD27, GEMIN5,
ENSG00000225392, WHAMM, AC021224.1, HAUS2, ARNT2-DT, ARL10, PRELID2, PABPC1, ZNF136, AHR, SNRNP35, SLC9A5, ASPHD2, AC023115.1, SCPEP1, LTA4H, AC098934.4, ZSCAN32, ZFAND5, ENSG00000279536, ATR, RP9P, CLN3, PCDHB4, ENSG00000213328,
ENSG00000269755, ENSG00000271853, ATG9A, LOC105378333, ENSG00000240359, EP300-AS1, ST6GALNAC6, AC012615.1, A2ML1, HOXC4, CTC1, LOC105372107, ZNF793, AL513523.4, HSPBP1, NAT1, ILRUN-AS1, ARRDC4, STRADA, AC012306.2, MCC, NTHL1, RN7SKP140, ENSG00000198106, ENSG00000239527,
CC2D2A, ENSG00000259367, ROCK2, ENSG00000225675, TRIM28, HOOK2, FAM184A, TMCO5A, CRNKL1, PRICKLE1, ENSG00000277511, IL5RA, AC005332.1, CFAP92, ZNF713, AL354726.1, CCDC28A-AS1, PACSIN2, PSIP1, LINC01696, ENSG00000182621, ENSG00000175170, SCLT1, ANAPC11, LRP1,
MAF1, RALGAPB, ETV1, ULK2, AP000911.1, RNF207, PPCS, SIRT4, RBM14-RBM4, ENSG00000213655, AC005072.1, IGSF1, DPP10, PLK2, ENSG00000280571, AC008250.1, ENSG00000233860, LURAP1L, KCNAB1, ENSG00000255396, CSE1L, ATP7B, CYP19A1, GTPBP8, SEC61A1,
GLIS2, BFSP2, ZNF605, PRRC1, TOMM40, CHIT1, BCR, GOLGA5, AC126118.1, MIA2, LOC105369167, CCDC191, SFPQ, CCDC102B, IPO4, SSPN-AS1, ENSG00000243744, PHKB, CZIB, PPTC7, KAZALD1, SLC8B1, TUBGCP6, SLC16A1, CNRIP1,
SERTAD2, ZNF37A, AC018730.1, AC022511.1, NECTIN2, CARD8, VLDLR, ZNF513, NAA30, LOC124904542, ATP8B4, ENSG00000272446, PYGL, IL16, JRK, MTREX, CCNF, RFC2, CNIH1, ZNF563, APBB1, TH, ABLIM2, AS3MT, TUT7,
ERI2, SLC25A30, LOC112268018, IFT80, TP53BP2, MIR375, STAU2-AS1, ENSG00000237054, LDHB, RAP1A, ENSG00000260657, ENSG00000255267, ENSG00000232046, G6PD, RAB11FIP5, ENSG00000204403, AL139246.5, P4HA3-AS1, CIAPIN1, TTI1, ENSG00000278513, PLXDC2, EIF3B, WDR7-OT1, SRSF11,
SHMT1, RRAS, GET3, NUCB1-AS1, ENSG00000204584, ESRP1, ALPK1, AC005540.1, ABLIM1, RPL15P16, DNAAF1, EID2, AC244453.3, AC243571.2, SAP30, SPATA20, ENSG00000272273, LINC00426, MDM2, ABCF2, COPS7A, LTBP3, ENSG00000170688, ENSG00000260778, AC127496.3,
RN7SL764P, ENSG00000257649, ZNF407-AS1, IDH3B, JAM3, ENSG00000261423, GSPT1, MAT2B, FAM8A1, RTCB, AP001619.1, FAM151B-DT, ENSG00000196741, LPO, OR51E2, CTNNB1, CDKN3, RARRES1, NISCH, IGFBP7, CTCF, DHX35, ZNF141, AL359979.1, ENSG00000266086
